Clptm1
Mus musculus, miEAA, miRTarBase mature

microRNAs (6):
mmu-miR-505-5p, mmu-miR-3473c, mmu-miR-3097-3p, mmu-miR-194-5p, mmu-miR-760-5p, mmu-miR-5113
